FHL3 (Homo sapiens): relations recorded in MSigDB transcription factor motif sets

FHL3 has its expression controlled by ESRRA; GATA1; IRF7; JUN; LEF1; LMO2; MAZ; MECOM; MYOD1; NFE2; NR1H4; PAX4; REPIN1; RXRA; SMAD1; SPZ1; TAL1; TCF3; TFAP4; UBP1; YY1.